Cell type: Epithelial cell, Colon epithelium
Species: Homo sapiens
Database: CellMarker 2.0
Cell Ontology: CL:0000066
Papers: Lgr5+ telocytes are a signaling source at the intestinal villus tip. Nature communications 2020 (PMID 32321913)
Tissue: Colon epithelium
Condition: normal

Marker genes (1):
- EPCAM (epithelial cell adhesion molecule): experiment (PMID 32321913)
